Organism: Mus musculus
Source: miEAA, NPInter mature

microRNAs (1):
- mmu-miR-6240

microRNA set: RP23-100P8
